# ELK3 (ETS transcription factor ELK3)

Organism: Homo sapiens
Source: ChEA3 tissue library, circulatory
Content: genes co-expressed with the factor in samples of this tissue

Co-expressed genes (300):
FAM78A, WWTR1, PIK3C2B, ALDH1A2, ZBED3, GATA3, NR2F2, EMCN, FLI1, CYYR1, TSPAN18, MYRIP, LDB2, PBX2, MANSC1, PRICKLE1, GPR146, RFK, NHSL2, HIP1, GDF3, PRCP, SOX13, ACE, EPAS1,
CMIP, SOX18, KCTD12, MARCKSL1, C17orf58, TLE3, UBE2R2, SOX4, CEP68, RNASE1, GDPD5, RAMP2, ZNF467, HAPLN3, NPR1, MEX3A, EIF4BP7, RALGAPA2, BRD3, TMCC3, HOXA9, VGLL4, CALCRL, RHOJ, TSHZ1,
ANP32A, CAVIN2, USP51, DLL1, ZNF711, CPNE5, RP11-183G22.1, SELENON, SLCO2A1, MAPRE2, BCAM, LDLRAD3, C1orf226, INO80B-WBP1, AR, CTTNBP2NL, ADCY4, ADAMTS7P1, EFCC1, DMTN, NFATC1, VWFP1, HOXA10, ADAMTS18, AQP1,
BGN, LPCAT2, ERG, MDK, SERPINH1P1, LRRC4, ARHGAP17, SHE, JCAD, ZNF521, EEF1A1P22, NXN, GASK1B, NOS3, SKAP2, EEF1A1P13, PROCR, RPS15AP5, HOXA7, RUNX1T1, WASF2, CLEC14A, MTMR10, AIF1L, NYNRIN,
EBF4, TRIM5, RP11-553P9.1, ACKR4, HOXA11, RPS4XP22, RPL13P12, TGM2, WDR45BP1, RPL5P9, AQP5, EEF1A1P29, EEF1A1P33, TMC7, ZNF423, SEMA6C, MTUS1, GATA2, TRAF7, GS1-184P14.2, MIMS3P, AC016894.1, RP11-219G10.1, RP11-7D5.2, HOXA5,
ZNF362, TIE1, EEF1A1P24, THSD1, WWC3, GRIK5, RPL29P3, DAB2IP, TSPAN5, PLVAP, FBXL7, CCDC88C, RPL10P1, DACH1, HNRNPA1P12, DEGS2, HNRNPA1P34, RPL5P18, HOXA10-HOXA9, RP11-159H3.1, LAP3P2, MYO5C, CPLX1, HHEX, EEF1A1P12,
RPL36A-HNRNPH2, ARAP3, ZNF664, GJA4, BMP4, HOXD4, REC8, FIGNL2, BLMH, COL23A1, C1QTNF5, RP11-475C16.1, GIMAP1, RPL7P26, PHACTR4, KLHL13, VWF, TCN2, BFSP1, CCDC121, AP000281.1, RP11-435I10.4, ENTPD1, RP5-1057J7.1, EEF1A1P19,
TNFSF10, RPL29P12, USP48, EEF1A1P9, RP11-144C15.2, RPSAP45, RP11-10D7.5, PDLIM1, RPL9P7, SNX19P2, B4GALT5, JAG2, RP11-296A18.5, RGS12, FOXO1, RPL7P11, MAP3K11, SLC30A3, RP11-745A24.2, KLHL4, RNF44, CCNJ, ELMO1, CTBP2, AC009336.19,
ST6GAL1, YTHDC2, SLC67A1-AS, RP11-439L8.2, LINGO1, TPT1P5, RPL5P5, FOXC1, ADGRA2, MMP15, EEF1A1P38, PURG, ACKR3, RP11-24H1.1, FGD5, HNRNPUL1, CTCF, RPL17P26, MAML3, SNX19P3, MTMR9LP, ASH2L, HLA-E, TAMALIN, LIMS1,
RPL12P15, BMF, HOXA2, RPL5P30, DYNC1I1, RP11-680G24.4, CTD-2576F9.1, NKAIN2, EEF1A1P4, CNN2P4, ZNF608, POTEF, HOMER3, RPS3AP43, WSCD1, FOXC2, CIC, RP11-564A8.4, SHROOM2, MMP28, RPL7AP34, TRIM24, FTH1P7, RPS10P28, RPL5P27,
NRP2, KIF26A, FXYD6, RP4-595K12.1, SF3A2, NRG1, RTN4RL1, RPL29P7, NRROS, RP11-9L18.2, SLC5A10, PIK3R3, RPS2P48, HNRNPA1P61, TMSB4Y, EPHB4, TBX1, ZCCHC3, RP4-706A16.3, NREP, LEPR, PCDH17, CCM2L, PDE4DIPP4, RAB14,
RPSAP55, RPL5P29, PCBP2, ST8SIA6, EIF3CL, ARRB1, ACTN4P1, RPL21P4, HS6ST1P1, MMRN2, CCNI, APLNR, RPL10AP6, ITGA10, SHANK3, DRC11, NAXE, BRD4, JPH3, RP11-112J1.1, PDE9A, F11R, DYRK1B, SOX7, SPNS2
